Organism: Bos taurus
Source: Gene Ontology annotations
Aspect: molecular function
Evidence codes: IBA biological aspect of ancestor; IEA electronic annotation

Genes annotated directly (4):
- PAIP2 (poly(A) binding protein interacting protein 2): enables, IEA
- PAIP2B (poly(A) binding protein interacting protein 2B): enables, IEA
- ZFP36 (ZFP36 ring finger protein): enables, IBA
- ZFP36L2 (ZFP36 ring finger protein like 2): enables, IBA

GO term: mRNA regulatory element binding translation repressor activity
Antagonizes the ribosome-mediated translation of mRNA into a polypeptide via direct binding (through a selective and non-covalent interaction) to nucleic acid.
Identifier: GO:0000900
Synonyms: translation repressor activity, mRNA regulatory element binding
Parent terms: is a translation repressor activity
